Organism: Mus musculus
Source: miEAA, GO Annotations indirect mature

microRNAs (1):
- mmu-miR-133a-5p

microRNA set: positive regulation of canonical Wnt signaling pathway involved in cardiac muscle cell fate commitment (GO:1901297)
